congenital nongoitrous hypothyroidism 5
Danio rerio, Alliance of Genome Resources disease annotations

A congenital hypothyroidism that has material basis in heterozygous mutation in the NKX2-5 gene on chromosome 5q35.

Identifier: DOID:0070125
Synonyms: CHNG5
Parent terms: is a autosomal dominant disease; is a Congenital Nongoitrous Hypothyroidism
Evidence codes: IEA electronic annotation

Associated genes (1):
- nkx2-5 (NK2 homeobox 5): implicated via orthology, IEA based on NKX2-5 (Hsa)
